WRKY14 binding targets
Arabidopsis thaliana, Plant Cistrome DAP-seq (O'Malley et al. 2016)

Family: WRKY
Product: WRKY DNA-binding protein 14
GEO sample: GSM1925684
Assay: DAP-seq on native, methylated leaf genomic DNA
Peaks: 4679
Target rule: peak summit from 1,000 bp upstream to 200 bp downstream of the gene start

Genes with a peak near their start (1925):
AT1G54240, NRPB10, AT3G01920, AT4G03290, AT1G48640, CYP71B26, TTA1, AT5G40690, NPR4, AT1G20410, AT1G67310, NF-YB12, RKD4, CRK13, AT1G33420, AT1G68945, AT2G40020, UVR8, AT2G34930, AT1G15540, AT1G76070, GB1, AT3G55790, P4H2, AT4G25020,
TT2, AT4G19460, AT1G06135, AT2G44600, WRKY9, AT5G17110, AT2G33780, AT2G20830, AT5G60320, AT4G24970, AT1G11490, AT1G23560, AT4G08691, WRKY72, AT1G47497, AT5G55560, AT4G19220, AT5G55100, BCA6, DMP1, AT4G39820, HRD, AT2G34350, scpl26, AT3G18930,
PUB23, LigB, VSR6, AT3G18640, DRIP1, AT5G14700, AT5G36925, AT3G17490, IRT1, AT5G14030, AT1G53366, AT5G50890, AT5G60615, PLDBETA1, FEY, AT4G33985, GAUT6, AT1G21280, WAKL2, AT1G28870, HB-7, RLP52, AT3G09480, KAC1, AT1G29670,
CW9, NGA2, AT1G28250, AT3G46110, AT1G51890, RFO1, sks4, RPS4, CYP82C4, AT1G25390, AT3G54680, AT3G50210, NS1, AT1G55830, RIN3, AT5G39090, AT5G12120, AT5G25970, AT1G74360, AT4G14385, AT5G55060, SPT42, AT5G05040, AT5G10820, DAF1,
AT2G23200, AT5G48540, AT1G68940, AT5G58660, ZAR1, AT3G51360, AT4G39230, MMD1, RHM1, AT4G39235, AT2G36260, AAC2, AT2G21840, AT4G08555, ISU1, AT5G28823, GH9B17, CNBT1, AT2G29065, KUP7, AT5G57535, AT3G50860, AT5G51410, AT1G04420, CHR17,
AT3G17770, SPL1, PSY1, AT4G23515, PAP1, AT5G26180, AT4G23520, LYK5, AT3G56060, CYT1, AT2G38255, AT3G10250, AT3G17780, VSR5, AT4G09784, AT3G04854, AT4G16530, MLO14, FLS4, AT1G07170, AT4G32390, AT1G60783, ELF4, AT1G16930, AT1G28850,
AT1G02410, AT3G22845, AT4G16710, PH1, UF3GT, THO7, AT3G16300, AT4G25160, AT1G56540, AT3G09490, AT3G45638, AT1G13480, NdhS, AT4G16748, BPEp, IQD18, AT3G54520, AT2G23820, AT4G23860, ICK3, AT1G65845, EER4, LCV3, BZIP17, AT5G07360,
SYP121, PCB2, AT1G09195, VMA10, CRK26, PLL5, CYP78A8, CYP83A1, AT3G50550, AT1G07476, AT2G47630, AT1G29179, AT1G63230, AT4G27657, ALD1, AT3G55646, AT5G59500, AT3G19430, AT3G54740, LOG3, AT4G01860, AT2G20110, AT1G78860, KU80, AT5G49680,
emb2739, AT3G21650, SULTR1;1, SWI3C, AT3G57700, AT1G77770, AHP5, AT3G29785, AT1G51370, AT2G39500, AT5G06560, AT5G59540, AT1G07473, AT4G00200, JAZ1, AT5G52800, SOFL1, AT2G22030, AT1G48080, AT5G52810, CBL7, AT1G26930, AT2G40920, AT5G10410, DCP5,
LAG13, AT5G25040, AT5G10130, AT1G28980, AT3G05390, AT4G26480, GMD1, PR4, AT5G66270, AT1G74448, MYB10, AT1G72125, AT4G22030, AT1G04500, CLV1, ACT11, AT4G33590, AT4G18900, AT3G04220, APY1, AT5G22560, AT2G18162, LIP1, AT4G30020, AT1G03740,
DABB1, AT5G15265, LOL2, BSL1, CCoAOMT1, AT2G26360, AT1G71730, LACS4, emb1381, AT1G11320, AT1G03370, AT2G25355, RAV2, AT3G03272, AT5G54720, LYK4, HAC4, CYP705A22, AT5G10560, AT1G26690, AT3G49400, PAP14, AT5G54370, AT4G28703, AT2G29790,
AT4G23970, AT2G42110, AT4G33910, MAPKKK14, UBC33, AT4G27640, AT3G49130, AT3G27930, AT1G53163, CDI, AT2G39210, AT2G33930, CEN2, WRKY19, AT4G38060, AT4G26940, AT4G26380, AT1G78190, MGH3, AT5G13970, VPS26A, TMKL1, AT2G33350, RPL4, AT5G48770,
AT1G10050, AT2G28770, AT1G23330, AT2G33890, AT2G24620, AT2G21230, UPS1, AT1G11500, NAC032, PIP5K3, AT5G40100, AT1G56180, AT5G65495, AT3G15430, AT4G34170, CARB, FRK1, AT5G39850, TEJ, PSD1, NHO1, AT3G17920, EPF1, XGD1, AT3G63380,
AT1G70970, AT1G27695, IPK2a, ZWI, AT5G64541, PUB22, AT5G11940, CRK6, AT3G24610, AT2G30840, CYP705A12, AT3G27420, AT1G65481, 2A6, TAG1, ADR1, BFT, AT5G27495, CYP721A1, AT3G52520, EMB3123, GSO1, AT4G23610, AT2G30180, AT5G37210,
AT2G31800, AT1G45242, AT1G67930, AT4G14280, AT1G69050, AT1G18382, AT2G28570, TPP, AT3G19663, AT3G62220, HAT3, AT1G45244, AT3G26910, AT1G71080, AT1G68110, AT1G65690, AT2G27660, Cand6, RPM1, AT5G06990, SDR3, AT3G10415, AT4G15053, MEK1, AT4G16162,
AT3G01730, NDL2, CSLA14, PYD2, AT3G45410, AGL97, AT4G35070, AT3G58940, SEP1, AT3G09030, AT1G23710, NodGS, CYP71B2, AT1G24330, AT4G31650, LHT7, RABA1e, AT4G32360, AT5G55600, TRX-M4, NAK, AT3G01400, ABCG28, MIR168b, AT5G25440,
WRKY47, CAX4, ROPGEF4, AT1G72860, AT5G45000, AT4G16141, ARSK1, AT4G25740, CID5, AT3G20430, AT4G23470, AT4G27852, AT3G04250, AT5G18210, ESP, AT2G08986, AT2G36440, AT5G24250, RALFL30, GH9B16, AT5G10890, CYCB2;4, AT5G06480, EMB1290, STT3A,
CCR4, IPP2, AT1G55440, AT2G41810, AT5G67020, AT5G01570, AT4G21700, NYE1, AT1G26470, AT4G40020, APRL5, AT2G31335, AT2G32520, EDL3, AT1G52200, AT3G48237, AT1G44160, AT1G01980, AT1G77290, AT3G14740, AT5G38250, SUB1, NOXY2, PUB14, AT1G60380,
TBL30, AT3G28550, GSA1, ATSAC1B, WRKY42, AT4G22640, AT3G58610, AT1G30910, AT5G56452, PES2, LCR12, AT5G07135, AT1G29180, AT2G01790, ECA2, AT4G22285, LOV1, SQD2, AT2G31990, AT1G07200, CIPK13, MYB2, AT1G72120, AT3G16175, ASB1,
AT1G59910, LPPepsilon2, AT1G17610, AT1G78780, AT2G37820, AT2G41178, ACA1, AT2G35790, AT1G08360, AT3G07510, AT5G40595, AT2G39980, AT5G10695, PRX52, AT4G20930, SZF1, AT4G01740, AT1G51645, GH9B1, AT5G47980, NAC001, AT4G23740, AT2G42060, AT5G44600, PDE149,
AT5G24040, AT1G36970, CYP76C7, AT1G49870, AT4G08360, AT3G60090, CNGC17, AT1G18850, AT4G11630, OGG1, AT4G14370, PLC1, AT4G31460, HEMA2, AT2G21850, CHI, AT3G19010, AT4G14390, UVH3, AT2G05140, AT4G09120, AT1G10900, AT5G67490, AT5G67010, PSF1,
AT5G14020, POLA2, MTM2, CAD6, AT5G01350, NUDX25, SEC14, AT1G27180, ABCG42, AT3G23175, AT1G74780, AT5G23340, AT3G09930, AT5G16170, ATB' GAMMA, PSAD-2, AT5G62260, HB17, GAMMA-H2AX, AT1G06923, AT4G28706, AT3G62850, SUVH4, AT4G38480, AT4G18465,
U2.2, RHS19, AT3G26950, AT1G71740, ACX1, AT5G03380, SIB2, HR4, AT1G45240, AT1G69350, CAX5, IDL1, AT3G63270, NIP5;1, AT5G64830, AT2G04860, AT5G16880, CCP3, AT4G33060, AT5G33330, AT5G08450, AT1G49030, EDA8, AT1G65500, AT3G19360,
AT1G06980, AT5G51300, CPK31, NiaP, AT3G20760, AT5G66490, AT5G37450, SCRL19, AT4G01780, ALAAT2, AT5G63200, AT1G07175, AT5G44470, AT5G11830, AT3G02790, AT5G44910, AOC3, AT3G62200, AT2G29995, AT2G24300, GPAT9, MYB80, PEN3, CGL1, PSK6,
AT2G45670, AT1G26410, GRP19, AT3G47670, AT2G01023, AT3G47550, AT1G30550, SYP73, AT3G22510, AT5G37980, AT3G60770, PDE334, WOX4, AT4G23460, ARF3, AAT1, AT3G19790, AT3G47830, PPI2, HDG1, AT4G02410, ABCI12, MED6, CXE20, AT5G10605,
AT2G38550, AT1G30660, CAF1b, AT1G47400, GS2, AT3G48710, CERK1, APL1, CYCD3;3, AT3G27400, AT5G54760, AT5G05310, AT2G13665, AT5G41140, AT5G12300, CDC45, AT4G39830, EDA36, SEF, AT3G16712, AT3G18790, AT5G42440, AT5G02680, LYM2, TT8,
SAE2, AT2G47680, AT1G30730, IOS1, AT1G76970, ROPGEF1, AT2G46915, AT3G62120, AT1G26380, AT5G23520, AT1G52900, AT5G51730, AT3G04721, RPL24A, AT1G51790, CYP81D7, AT1G51850, AT3G21620, AT1G16670, AT1G11920, RABA1b, AT3G17150, AT1G12150, AT5G51590, AT3G20380,
AT5G52140, PRL, BSK7, AT1G67620, AT1G64840, GA2OX4, AT2G31345, AT1G60830, AT4G16650, GOS11, OTP86, CYP86A2, SUMO3, AT3G59052, CRK3, CYP81D3, AT1G20640, AT1G74840, AT2G45500, AT2G34330, KCS20, AT4G00005, AT5G10540, AT1G28390, HB26,
AT5G58720, AT3G18560, AT1G10745, AT5G17262, AT1G54700, SEC, BGAL17, AT3G54530, ACO2, AT2G27590, AT4G25030, AT4G34150, UMAMIT37, AT4G03480, AT5G16110, AT1G28990, PER64, AT3G01961, AT5G44375, SKS6, AT5G45780, pEARLI4, AT4G21240, AT1G80450, AT5G39580,
AT1G67270, AT2G20320, GH9B6, AT1G53325, AT1G59865, AT1G62270, AT3G03000, AT1G80520, AT5G10530, GER1, ANL2, SPS1F, AT1G33840, VIK, AT3G26440, AAE18, AT3G52105, MYB108, AT2G45730, CSLA02, RGLG2, AT4G12010, AT5G32450, AT2G02060, AT1G30780,
AT5G50880, AT3G62988, AT5G65166, PROPEP3, AT3G16552, AT5G36930, AT3G19630, AT5G63085, AT2G33950, AT4G17998, CYP81D8, AT3G51340, AT1G76120, AT4G24300, PGLP2, AT3G60370, AT1G13000, AT5G51620, ATMND1, AT4G19985, HXK2, AT2G41550, AT3G52610, AT2G28270, AT1G28970,
GATA3, AT3G44400, AT5G25450, PER4, hemb2, AT1G59960, AT3G49410, ABCG41, EPC1, AT5G12340, CRK5, ATOBGM, RLP2, AT1G53350, AT1G70420, AT4G18000, PLC9, PHT4;6, AT5G10690, RHD3, AT3G19800, AT3G21940, AT3G46690, TOP3A, AT3G58200,
AT5G47860, AT1G15450, RAC6, AT3G21351, MEE16, AT1G49390, AT2G40113, AT2G18690, AT3G59780, MPK3, ILR2, VRN5, VTC5, PEX19-1, I-2, AT1G17640, AT1G62110, EP3, AT3G49370, AT1G61420, AMY2, MYB4R1, CYP705A9, AT5G67630, SAUR21,
AT5G62420, AT2G23321, AGC2-1, AT1G43680, SYP111, PRA1.G2, AT5G18500, LSM3A, AT5G61560, AT3G11825, GCS1, SCRL21, PDE337, AT1G11370, emb1967, AT3G57640, AT1G69550, AT1G33230, YDA, AT3G42550, AT4G32000, AT1G53635, CNGC3, PSK3, AT2G37440,
AT1G15530, NAXT1, AT2G04500, AT1G19880, RGXT2, AT4G16563, ACLA-1, LCR48, AT3G01513, AT5G45660, AKR4C10, ACS5, AT1G51823, SEN2, PEPKR1, AT1G61400, FRS4, AT4G12850, AT4G11610, AT1G06790, AT3G46990, AT1G22403, AT5G45410, EMB2766, AT5G46950,
AT4G34380, HB18, AT2G46735, NP1, AT1G51805, AT1G51820, AT1G28800, AT5G61550, AT5G11500, AT5G63180, AT2G41750, AT1G11540, AT1G24148, AT5G28320, CYP705A33, J3, HLECRK, AT3G17070, GLR1.3, SD2-5, AT2G32090, TET13, AT5G10830, ROPGEF6, AT4G24290,
MC2, LAC17, RLP15, ENGase85A, ELF5A-3, GLR2.1, DAR6, HRS1, ACD6, AT5G51380, AT4G09420, AT1G61460, AT3G45080, SNOR37-2, CAM2, VAMP725, RLP9, AT5G54620, SOBIR1, AT3G57460, AT4G37700, AT1G48220, AT4G22620, CES101, AT1G35537,
ABCG30, AT1G12030, AT5G03390, AT1G02610, AT1G31390, AT1G48200, AT5G60280, AT5G53486, AT4G01925, AT5G06740, AT2G44390, AT5G08310, Kin3, AT5G38210, RTL1, AT1G76350, AT3G09060, AT2G22650, PYRB, TBL15, AT1G28740, AT1G51620, AT1G35340, AT5G57500, AT3G61770,
AT2G07180, SOL1, PSY1R, AT4G17215, AT2G24130, AT5G55131, iPGAM2, IAA14, AT4G23895, AT5G51340, AT3G57790, AT5G64540, LDOX, AT1G74300, AT2G39960, AT5G13940, ATBFRUCT1, MIR778, AT4G18460, AT2G45406, PERK15, AT1G13485, AT3G51330, PA200, ABCB11,
AT1G02620, AT5G22270, GEA6, RBOHD, HEMG2, AT1G78530, AT2G38870, AT4G16840, AT3G18450, AT5G38900, AT3G52060, ARFA1E, APTX, AT4G30490, AT5G64100, ckl4, AT5G11325, AT5G28310, bZIP2, CLPP5, LUL3, RLP5, AT1G33610, AT5G62150, AT2G17760,
AT5G03495, AT3G53170, PSBW, RKP, PERK9, AT5G46070, AT2G25250, GRX480, AT5G48657, EXO70F1, AT1G05700, KT1, RTL2, AGL91, AT3G43420, AT4G24160, AT2G46380, AT5G60530, LPA1, AT1G21928, PPD5, AT1G10040, AT3G22430, ATECP31, AT5G15260,
AT1G03660, AT3G07030, UGT88A1, AT3G17225, WRKY35, AT1G63730, MYB23, AT1G55450, AT3G21338, GATA16, AT5G05230, AT4G16195, CRK15, AT4G08850, ALPHA DOX2, AT2G33940, AT1G09935, PEX11D, AT5G49555, CYP705A25, AT4G38820, AT1G32720, AT5G01710, ERF9, AT3G60290,
AT4G23490, AT4G30150, DIN10, AT4G22840, AT3G09925, AT3G62810, AT3G61560, LCR39, AT2G39518, AT4G11790, HAE, MIR870, AT1G50180, AT3G15120, NPL41, AT1G10490, AT4G17280, AT3G47543, AT5G57960, AT1G74750, CRK23, AT5G04730, TTL4, AT5G55350, AT1G17160,
CHX16, emb2746, TAF4B, AT5G67410, AT1G71691, EDA3, AT3G21340, PP2-B6, MYB16, AT1G52720, AGD13, PUB17, AT3G20360, NVL, WRKY15, AT5G44550, RIN13, AT1G19390, CHX9, AT1G73655, AT5G13950, AT2G43690, AT1G30757, AT2G27310, AT3G44060,
AT1G08210, AT3G48440, CAD1, AT1G24440, AT1G06840, AT4G38350, AT2G28990, AT3G59570, AT4G28160, AT1G13680, AT1G16225, AT4G25580, AT4G11900, IAA2, VCL1, TTL3, GLIP5, AT5G12420, AT1G45238, AT2G15830, AT5G57820, PSK1, AT1G77655, RIN4, AT2G37780,
AT1G17010, LUH, AT1G73970, AT3G28480, WRKY7, AT2G01560, MIR166e, AT1G28930, AT4G20920, AT5G11620, SDR5, AT2G32220, AT3G12040, HAOX1, GPCR, AT1G73740, AT2G16530, CSN5A, AT5G39020, AT5G40980, AT1G48070, AT1G52710, AT2G39580, PDV2, AT5G01670,
AT3G28630, XBAT34, CCX4, AT3G15357, AT5G19300, AT2G45360, AT3G08600, AT4G09775, AT2G20835, AT3G45390, AT1G28710, ORP3C, AT1G55460, AT3G09960, AAP6, OTP80, WRKY30, LCR29, CYCA2;3, AT2G41835, AT1G30630, AT5G05300, AT3G11640, UCC2, AT2G31862,
PIRL6, AT2G39415, AT2G33910, MPK17, AT5G44920, AT5G18360, AT4G15070, AT1G72870, AT3G45660, AT1G12760, SPD1, AT5G55610, AT3G45670, AT5G38440, VAP27-1, AT3G58720, PEN2, AT1G72060, AT5G65490, AT1G72290, WAVH2, AT1G29740, AT5G15000, MS2, AT3G52070,
DIN2, AT4G33830, AT4G01700, PEPR1, XTH12, AT3G16565, AT5G51180, AT2G14635, AT1G28840, AT5G67411, WRKY11, AT3G17850, PPC1, AT1G63740, AT3G63360, AT1G49032, AT5G63168, AT1G13310, AT1G23840, AT1G69980, AT4G11521, WAKL5, AT1G17860, GLP5, AT1G61370,
AT3G03280, ALPHA-VPE, AT1G30860, AT3G48080, AT1G05085, PLL2, AT1G69660, CYCD2;1, AT5G60250, YUC8, AT4G12870, AT5G43100, PAT1, LACS3, AT2G01740, AT4G20770, EMB3127, RPL12-C, AT5G41170, AT5G06660, AT3G46280, SCPL49, AT1G60420, UBP11, AT1G19240,
AT1G01100, EMB3137, AT5G55055, AT2G20562, WRKY8, HEXO1, AT5G66790, 3BETAHSD/D1, AT1G20515, AT5G25920, LCR24, AT1G17600, MSRB2, TRX2, SDH1-2, SYP112, AT3G07195, AT5G23989, AT3G01820, CBL6, AT1G45229, AT1G10417, FH4, AT5G63040, AT4G20100,
CYP71B7, AT5G14230, AT1G14550, ILL3, RALFL22, AT4G11000, AT3G06880, AT4G23330, FH8, AT4G36945, PEP7, AT5G59260, CLE6, PYL3, CRK14, AT5G63340, AT5G63195, EXO70H2, AT4G32870, AT1G74790, AT1G28750, CYP705A13, AT1G02360, AT4G10220, AT4G31930,
AT1G17850, AT5G41100, AT3G27845, AT2G47380, MPK2, AT1G53633, MEE39, CWINV2, AT5G10400, GSTU10, AT1G74440, AT2G22230, AT5G53110, NDT1, AT3G32047, AT1G56460, PHS1, AT1G02030, CR4, AT1G78560, AMT1;1, AT3G55410, AT1G55535, AT5G25422, AT5G57230,
AT4G23720, SCAR4, AT2G24735, OCT6, KAT3, DEL3, AT3G12100, AT4G03443, LCD, EDS5, AT3G46600, AT1G34320, AT1G30720, AT5G51400, AT5G41660, AT1G08350, AT3G31051, AT5G24610, AT2G35910, LCR38, AT1G78850, AT5G11970, WRKY50, AT2G30220, MYB1,
GTR1, AT4G12840, AT4G22980, AT1G14450, CP1, SAC3B, SPL, CNX5, LSF1, AT5G39770, AT4G13550, ATHAL3B, AT4G03965, AT4G02250, AT5G19230, TSD2, AT1G34570, AT5G03370, AT1G64385, AT1G49020, AT1G21520, CRK34, AT1G20310, AT5G20050, AT4G11940,
SMC6A, WRKY29, AT5G38610, NEK4, ERO1, PUM23, AT4G09770, AT1G02405, AT4G16630, CAT8, AT3G44718, AT1G34050, AT3G13335, AT1G33880, RLP4, OFP4, EDA39, AT1G09410, AT5G16810, LPPepsilon1, ATAUX2-11, AT2G44770, GONST4, CYP96A5, CYP705A6,
CKB3, AT3G60860, IWS1, AT1G20770, AT2G30850, OVA5, AT2G33847, AT2G40010, AT1G10385, AT4G24310, AT1G06330, AT3G50845, AT5G48440, AT4G11270, AT4G16355, AT1G23510, AT1G05575, AT4G32970, AT4G14819, AT5G44990, AT5G49920, AGL66, AT5G35526, AT2G06025, AT5G42330,
SYP32, AT1G69790, AT4G01960, AT5G27490, AT4G19925, RRS1, AT5G13890, AT3G58600, AT3G55050, AT1G79130, TOM22-I, MES14, AT4G15563, AT3G07190, emb1513, NAC020, AT4G00955, AT5G05400, ABCB24, CK1, GER2, AT4G13500, LCR21, AT4G29260, AT1G16100,
AT1G25460, AT3G03500, AT1G76600, AT3G22030, ATCS, LUT2, AT5G15880, MIR845a, AT1G12160, PROT2, PP2-B5, ABCB12, AT1G48970, ATL2, AT4G34880, AT3G46850, AT2G43780, AT3G48570, AT2G45850, AT3G06142, AT1G28810, AT1G66780, AT5G61540, AT1G22810, RAP2.7,
MTHFR1, MYB41, AT5G59680, AT5G46325, ENP, STN7, AT3G48640, AT1G72880, AT4G01890, AT5G40981, WAKL6, AT2G03821, AT3G47050, AT5G47740, PRP40A, AT5G18630, AT2G37800, AT1G23830, AT4G20000, AT5G44585, RLP13, PYL7, SCPL19, AT3G29034, AT1G17230,
AT4G36660, TI1, UBP20, AT5G18661, PDX2, AT1G29730, ALG10, SCPL15, AT1G61470, AT4G19520, AT3G27910, ATHM2, HR3, AT1G07160, AT4G18840, AT4G27620, NIP4;2, SOG1, AT3G27325, AT1G15620, AT3G60780, AT4G00905, ACLA-3, AT3G53600, AT5G40855,
AT2G32170, AT3G48240, AT3G20160, AT1G30020, CARA, LUL4, AT1G12990, MIR829, AT1G77122, AT2G15780, AT5G66240, EXO70C2, PAO3, G6PD4, AT3G47110, AT1G29290, ERO2, CRK24, AT4G40011, FRU, AT1G54355, AT5G45760, HA7, AT5G54780, AT3G24518,
BXL3, AT2G46150, AT2G47690, AT5G60270, SDH2-3, XRCC4, AT5G05190, MPK6, AT2G39540, AT1G33612, AT4G27120, PBL1, AT3G06890, PGR5-LIKE A, U12, AT1G79570, RK3, AT5G23490, LOG5, XLG2, LOG4, AT5G25530, AT1G53370, AT1G30700, OPT6,
RPT6A, AT1G34750, OASA2, AT1G15885, AT1G72110, CRK10, MKS1, AT5G37240, ATL15, AT2G39530, AGO4, AT1G53330, AT3G60210, AT3G62080, AUG1, AT3G13880, HCF153, CRK11, AT4G40065, NAC094, AT5G39581, BAP2, AT5G02670, Pol{lambda}, AT4G09780,
AT5G51800, AT1G65486, AT5G66390, HBP1, AT1G31220, AT5G40590, VAD1, AT2G43890, AT2G43760, SK32, AT3G14140, AT5G55132, AT3G57760, AT5G53030, AT3G01830, AT3G15518, AT1G62301, CXE13, AT3G57480, BSK1, AT4G36960, CBP60G, AT5MAT, AT5G08460, IRX1,
SIEL, PP2-A5, AT2G02730, AT4G22850, AT2G39420, ANN5, AT1G59970, AT1G64830, NUDT5, AT2G43620, AT1G67635, AT3G27416, AT5G63900, AT4G24090, AT3G51440, MLO15, AT2G39640, P5CS2, AT5G42420, PHT4;3, AT5G09630, PLL3, AT2G44400, ATSYTF, FKF1,
AT1G14455, MVD1, CCR1, AT5G07650, AT1G70810, AT5G25050, MORF4, AT1G14688, AT4G28380, GLB1, AT1G33600, AT2G39040, AT2G47550, NAC052, SRS2, FDM1, AT2G46494, AT1G13550, AT1G76780, ZIP2, AT3G61800, LARP6a, SAG20, HVA22J, MKK2,
AT1G20380, PP2C5, AT3G25400, AT3G21781, AT2G33900, AT2G43630, CNGC8, RBL6, AT5G38990, AT3G29000, PIP5K9, AT1G09370, AT3G12900, AT3G61763, AT2G21550, FQR1, AT5G15870, AT2G30300, AT2G24693, NRPB12, AT1G68140, AT5G38212, MYB102, AT5G40860, DL1B,
AT3G53235, AT5G60260, AT2G42020, AT2G33960, AT1G28940, AT4G34180, CYP704A2, AT2G37975, AT3G22060, AT4G22530, AT3G03700, AT4G27840, AT5G11140, AT3G55840, AT1G75163, AT2G41640, AT3G03845, PUP8, NSL1, CYP705A20, AT1G44020, AT2G35250, AT5G24240, AT1G07310, AT4G34480,
AT1G10180, AT2G28200, RLP38, AT5G64120, SNAP33, AT3G17140, MEA, CYP81K1, AT3G47100, AT1G25570, SCE1, PUP14, AT3G33187, AT1G28790, AT2G17043, AT3G45420, RGF7, HSP17.6A, AT5G14210, AT1G27330, AT2G46535, AT1G03030, AT1G51860, ETG1, AT1G73875,
UGT72B3, AT4G03460, AT3G63070, AT5G48780, AT1G65850, AT2G04740, MOT1, EXLA3, AT4G39952, WAKL4, AT5G45240, CAM3, AT1G65483, PUB12, AT4G03440, AT5G40090, MRPL11, AT1G19380, AT5G25860, AT3G13800, AT2G24600, AT2G36255, AT1G28720, PAP9, BIA1,
AT1G10340, CYP705A27, AT1G18485, AT2G15170, ATPMEPCRC, AT1G26100, AT5G46780, GGPS4, AT1G22330, AT1G22550, AT5G53050, AT4G10730, DLAH, DUR3, NAC044, AT5G59410, CRK2, AT2G35260, AT5G11250, AT3G21960, AT4G16400, AT2G37310, AT1G15890, AT2G32295, AT5G38270,
PBCP, AT5G59990, AT1G13010, AT1G11925, AGP6, AT3G45180, STOP1, AT5G25930, NGA1, HO4, AT1G68872, AT3G11420, AT1G55690, UGT84A2, OBE1, AT5G57400, AGP11, AT4G09110, AT3G58520, PP2-B2, AT1G28950, AT5G06540, CRK31, AT3G59695, SLY2,
AT3G13500, AT5G44090, AT4G20430, AT2G33970, RPS2, AT2G21480, TCP20, FBW2, NTMC2T4, AT2G40995, AT5G59170, AT5G60750, AT2G31810, AT3G27150, ABCB17, MLO12, AT5G22920, AT1G59570, LEA14, AT3G47090, MTP11, SAUL1, LECRKA4.1, AT5G54062, AT2G29220,
CRCK1, PHT1;9, AT1G64910, AT1G74770, OPCL1, AT1G55928, AT5G44380, AT1G30755, SLP1, RLP46, ZAT11, AT5G06125, CYP81D5, AT2G30650, WR3, ALF5, AT2G14878, AT1G61270, AT1G28860, AT3G59470, AT1G05450, AT5G01130, AT2G44380, UXS6, AT4G33820,
AT4G09130, AT5G63080, AT1G53625, SUVR1, AT1G13380, AT3G13594, AT1G05020, NIP3;1, XT2, BAM7, AT3G10720, AT5G37480, AT1G69900, AT5G59270, AT3G57960, AT4G37180, AT4G26550, UKL2, AT2G23450, AT3G19660, AT3G12150, AT4G28150, AT5G16870, SULTR1;2, AT4G30640,
AT1G75710, FCLY, LECRKA4.3, PWP2, AT2G23520, AT4G01735, AT2G44220, AT5G01712, AT3G46730, AT1G03590, AT1G69450, AT2G27320, AT5G66480, ACA2, LBD26, AT2G03810, CAT2, SMZ, AT5G48605, AT2G19010, AT3G13610, AT1G12211, AT5G54860, AT4G18205, AT3G54750
